# Micro syndrome

Organism: Homo sapiens
Source: Orphanet rare diseases and associated genes

A rare neurodevelopmental disorder characterized by severe intellectual disability, progressive spasticity, postnatal microcephaly, and ocular abnormalities, including congenital cataracts, microphthalmia, and optic atrophy. Other frequent findings are hypothalamic hypogonadism and brain malformations.

Associated genes (4):
- RAB18 (RAB18, member RAS oncogene family): disease-causing germline mutation(s) (loss of function), PMID:23420520
- RAB3GAP1 (RAB3 GTPase activating protein catalytic subunit 1): disease-causing germline mutation(s) (loss of function), PMID:23420520
- RAB3GAP2 (RAB3 GTPase activating non-catalytic protein subunit 2): disease-causing germline mutation(s) (loss of function), PMID:23420520
- TBC1D20 (TBC1 domain family member 20): disease-causing germline mutation(s) (loss of function), PMID:24239381

Identifier: ORPHA:2510
Parent terms: is a Other syndrome with lissencephaly as a major feature; is a Syndrome with corpus callosum agenesis/dysgenesis as a major feature; is a Syndrome with microcephaly as a major feature; is a Syndromic microphthalmia-anophthalmia-coloboma; is a Genetic syndrome with corpus callosum agenesis/dysgenesis as a major feature; is a Syndromic genetic cataract; is a Syndromic cataract
